GO term: steroid 7-alpha-hydroxylase activity
Species: Gallus gallus
Database: Gene Ontology annotations
Description: Catalysis of the reaction: a steroid + AH2 + O2 = 7-alpha-hydroxysteroid + H2O.
Identifier: GO:0008387
Parent terms: is a steroid hydroxylase activity; is a oxidoreductase activity, acting on paired donors, with incorporation or reduction of molecular oxygen
Child terms with annotated genes: cholesterol 7-alpha-monooxygenase activity (1)
Aspect: molecular function
Evidence codes: IEA electronic annotation

Genes annotated directly (1):
- CYP39A1 (cytochrome P450 family 39 subfamily A member 1): enables, IEA

Further genes annotated to more specific terms (1):
- CYP7A1 (cytochrome P450 family 7 subfamily A member 1)
